Organism: Caenorhabditis elegans
Source: WormEnrichr library Coexpression Predicted GO Biological Process 2018
Set type: genes predicted for the term from their co-expression with genes already linked to it

Genes (200):
zag-1, twk-11, acy-1, lad-2, cka-2, soc-2, abts-3, csnk-1, cdka-1, madd-4, exc-7, elt-6, tbc-16, smp-1, vab-8, cwn-2, ins-1, ace-3, ace-1, unc-14, C17H11.6, lron-14, jnk-1, pct-1, asd-2,
rbf-1, rfip-1, snf-11, stn-1, gpa-7, dyn-1, tag-180, kin-36, rhgf-2, egl-19, svh-5, dyc-1, pros-1, saeg-1, unc-43, osm-6, atat-2, atgp-1, nhr-3, unc-86, ptp-3, sup-12, hlh-30, syd-1, tpa-1,
pptr-1, ric-19, cog-1, gsa-1, sox-4, F11E6.8, dma-1, unc-6, plx-2, F43B10.1, plc-1, pkc-1, tag-343, unc-13, flh-2, ceh-48, dlk-1, his-71, ark-1, glc-4, cmk-1, let-607, inpp-1, bicd-1, snt-1,
goa-1, unc-83, dyf-19, exc-5, dyf-2, unc-10, unc-2, tnt-3, che-12, unc-79, apl-1, marc-4, sem-4, snt-4, sad-1, lgc-39, gid-2, daf-19, ceh-34, unc-9, unc-3, ckr-2, apd-3, dyf-6, zfh-2,
ccep-290, mapk-15, rab-3, Y42A5A.1, Y67D8C.9, ehs-1, clip-1, lev-1, ftt-2, jph-1, svh-2, unc-96, sox-3, ccch-1, ptb-1, vab-9, jmjd-3.1, unc-115, eat-16, feh-1, rrc-1, twk-43, egl-30, twk-18, efn-2,
crtc-1, kin-2, aex-3, lin-59, unc-70, egl-9, ric-3, dep-1, dhcr-7, ldb-1, rgs-1, mks-3, klc-2, uig-1, unc-76, sym-2, B0198.3, C56G2.4, ccb-1, unc-41, qui-1, fos-1, ptl-1, tub-1, unc-36,
zfp-1, kin-20, frm-3, ags-3, gar-3, kin-29, rcan-1, unc-80, mpk-1, lin-11, cpna-5, mab-9, gar-2, mvk-1, obr-3, mec-2, unc-73, unc-103, F47G4.4, ipp-5, che-3, fkh-9, apb-1, F10E7.9, vha-2,
aff-1, unc-18, nab-1, arx-3, lgc-55, unc-129, ras-1, glr-1, slo-1, twk-13, ift-81, arl-3, unc-47, bug-1, glr-5, nhx-5, vab-3, twk-31, dsh-1, cdk-14, avr-14, pac-1, sol-1, cmd-1, sng-1

Gene set: activation of JUN kinase activity (GO:0007257)
